# RNF157

Organism: Homo sapiens
Source: miEAA, miRTarBase mature

microRNAs (97):
- hsa-miR-1200
- hsa-miR-1207-5p
- hsa-miR-122-5p
- hsa-miR-1237-3p
- hsa-miR-1247-3p
- hsa-miR-1248
- hsa-miR-1249-5p
- hsa-miR-1306-5p
- hsa-miR-1321
- hsa-miR-149-3p
- hsa-miR-150-5p
- hsa-miR-15a-3p
- hsa-miR-18a-5p
- hsa-miR-18b-5p
- hsa-miR-1909-3p
- hsa-miR-1972
- hsa-miR-1976
- hsa-miR-2355-3p
- hsa-miR-302c-3p
- hsa-miR-3135b
- hsa-miR-3150b-3p
- hsa-miR-3191-5p
- hsa-miR-335-5p
- hsa-miR-33a-5p
- hsa-miR-33b-5p
- hsa-miR-3652
- hsa-miR-3674
- hsa-miR-3714
- hsa-miR-3907
- hsa-miR-4268
- hsa-miR-4279
- hsa-miR-4324
- hsa-miR-4430
- hsa-miR-4448
- hsa-miR-4473
- hsa-miR-4510
- hsa-miR-4634
- hsa-miR-4650-5p
- hsa-miR-4682
- hsa-miR-4716-3p
- hsa-miR-4722-3p
- hsa-miR-4723-5p
- hsa-miR-4728-5p
- hsa-miR-4732-5p
- hsa-miR-4735-3p
- hsa-miR-4739
- hsa-miR-4740-3p
- hsa-miR-4756-5p
- hsa-miR-4763-3p
- hsa-miR-4768-5p
- hsa-miR-4784
- hsa-miR-498-5p
- hsa-miR-504-3p
- hsa-miR-512-3p
- hsa-miR-520f-3p
- hsa-miR-539-5p
- hsa-miR-544b
- hsa-miR-5584-5p
- hsa-miR-5698
- hsa-miR-580-3p
- hsa-miR-605-3p
- hsa-miR-6077
- hsa-miR-6080
- hsa-miR-6127
- hsa-miR-6129
- hsa-miR-6130
- hsa-miR-6133
- hsa-miR-636
- hsa-miR-660-3p
- hsa-miR-6722-3p
- hsa-miR-6727-3p
- hsa-miR-6730-5p
- hsa-miR-6747-3p
- hsa-miR-676-3p
- hsa-miR-6772-3p
- hsa-miR-6778-3p
- hsa-miR-6785-5p
- hsa-miR-6794-5p
- hsa-miR-6797-5p
- hsa-miR-6798-5p
- hsa-miR-6808-5p
- hsa-miR-6809-3p
- hsa-miR-6814-5p
- hsa-miR-6825-5p
- hsa-miR-6832-5p
- hsa-miR-6833-3p
- hsa-miR-6868-3p
- hsa-miR-6870-5p
- hsa-miR-6873-5p
- hsa-miR-6880-5p
- hsa-miR-6883-5p
- hsa-miR-6893-5p
- hsa-miR-7106-5p
- hsa-miR-7111-5p
- hsa-miR-766-5p
- hsa-miR-7975
- hsa-miR-940
